organic substance biosynthetic process (part 2 of 2)
Homo sapiens, Harmonizome dataset GO Biological Process Annotations 2015

The chemical reactions and pathways resulting in the formation of an organic substance, any molecular entity containing carbon. (Gene Ontology, GO_1901576)

Link: http://amigo.geneontology.org/amigo/term/GO:1901576
Set type: biological process

Genes, continued:
ZNF181, MRPS12, CHST13, EID3, ATN1, ZSCAN16, POLR2B, ZBTB6, CIDEA, CYP1A1, ZNF417, POLR2J, UBP1, ZNF33A, PNP, CPEB3, STAT4, PKN2, NR4A2, ZNF280A, RAX2, PRMT7, PRMT5, MRPS33, ZBTB20,
DNA2, HOXB5, PCK1, MRPL33, MRPL37, RGS12, HS2ST1, SSX3, PRDM2, PARP15, CHST15, MRPL51, CMPK1, GLIS1, SATB1, COQ3, ORC2, TAL2, TMF1, MRPL42, MRPL20, ENO3, RFC3, HNF4G, HACD3,
CYP51A1, NT5M, FOXO4, POLN, ASS1, NR1I3, SLC44A3, ZNF517, USF2, AK1, SNW1, SPCS2, ERCC6, HMBOX1, ZNF829, ADCY6, ZBTB22, TAF3, TADA2B, CREBRF, ZNF407, RAD50, EBF2, SALL3, ORC5,
MT-ATP6, ZNF20, SCAND1, TSPYL2, TBX4, BCL11B, CLSPN, MAX, RPL3, TBR1, ZNF367, PIGB, TBX20, ZNF844, ZFY, PCGF2, IARS2, RPL4, MSGN1, TOP1, PI4K2B, ZNF79, SSR1, NFYC, ZFHX3,
SLC30A9, BRDT, MRPS27, HPRT1, ZBTB39, WDR5, AGK, GPR37, ZNF816, ORC1, PLPP1, EGR1, ZFPM2, POU2F1, SIM1, MACC1, ITGB3BP, GARS1, FOXE1, POLR2K, E2F5, SFPQ, ZNF140, SGPP1, ZNF679,
ZBTB24, LIG3, PRDM10, CBX2, FURIN, RPL23, ZNF512B, SNAI2, ACTL6A, ALAS1, PLA2G1B, HOXA13, FXN, CRTC1, CEPT1, LMX1B, SALL2, ZNF107, POLR3D, GPC4, UPRT, MPHOSPH8, MAPK11, ZNF160, TEAD4,
RPS27, LTA4H, CYLD, ZNF700, MBTD1, RPL29, DRAP1, CFTR, POLE, NASP, PLD1, TGFB2, MGAT2, CHEK2, TCF4, TRRAP, MRPL24, CDCA7, CD74, PLA2G4C, GGT1, RDH10, C1QBP, B3GALNT1, PEX7,
CMAS, BACH1, HES2, MGST2, TFDP1, ONECUT2, UXS1, PHF3, MRPL1, WRN, SGMS2, PHF10, AKR1C4, MRPL4, ZNF80, MRPL34, MED10, B3GNT5, BMAL2, MRPL13, GPHN, MRPL17, MRPL22, ZNF438, ZNF189,
HOXD8, ZNF214, HOXD11, RELA, ARHGAP35, AJUBA, LMX1A, ZNF324B, SUZ12, BDP1, MRPS23, THNSL2, ZMYND11, SRY, SET, ZNF532, CDC73, TSFM, TCEAL8, PPAT, HYAL1, DPY30, HARS1, CPSF3, PSIP1,
ZXDA, SKOR1, CYB5R3, VDR, ZNF253, ATXN7, OLIG1, TALDO1, HTATSF1, CYP7B1, DAPK3, INPP4B, SNCA, QPRT, SUPT16H, MED26, TCF12, POLG2, TBX3, ZNF761, EGR2, BCL6, ZC3H8, HOXA10, RPL21,
NFIX, E2F7, SERTAD1, KDM5B, CYB5R2, MRPL11, TAF1C, SLC44A2, ORC3, NEU2, CREBZF, GTF2E2, CYP21A2, RPL32, SUV39H2, SMAD2, TAF1A, SERAC1, RPL30, MED30, ZZZ3, HOXA5, HTR2B, POLQ, UGDH,
IDO1, ZNF799, MTMR4, KLF5, ZNF260, ZNF749, ACBD3, ZIC2, ALOX12B, BMPR1B, ATXN1, KERA, ZNF662, GPAM, TCIRG1, THAP1, GBE1, CCNK, RPL31, RPL23A, NME8, PYGL, RFX1, CBX8, EEF1A2,
SRSF7, CEBPG, MRPS18B, ZNF821, DAXX, SIX5, TRAM2, DMTF1, POLE4, DGAT2, ZNF510, E2F1, TCOF1, DDX5, MRPL19, SOX4, ZNF469, ZNF471, ARID5B, HOXA9, UCN2, POLR2E, HACE1, NUP153, NRL,
TGFB1, BCORL1, ING4, PBX1, HOXB6, TCF3, NAB2, PSAT1, ALG14, ACAA2, TBX21, AMD1, CTDP1, GTF3C5, DAP3, LCAT, PIK3R1, ABTB1, IRF2BP2, PTGS1, MYF6, PIK3R5, ZNF200, CTCFL, ZNF70,
NEUROD4, EEF1A1, PHF6, SULT1A2, ZSCAN18, JUNB, ZIC1, AR, ALDH8A1, ZNF100, SSBP3, ZNF101, ACSS1, GBGT1, ZNF404, TFE3, CSNK2A1, PRDM13, HDAC2, ZNF530, NKX6-3, LHX2, CTNNB1, MBD3L1, ZNF263,
MRI1, SERINC4, MDFIC, CCAR1, POLB, HUS1, ATP5MC2, HOXD13, SLC35D1, ZNF326, JARID2, PIK3CG, STAT5B, DHDDS, HEXIM1, NEUROD1, HMGN5, TP53INP2, NHLH2, CARNS1, MED12L, SRPRA, BZW1, PSPC1, PIK3R2,
MNT, UXT, POLK, NDST3, SORD, ZBTB9, MTMR2, UGT2B15, RPS13, RRAGC, HIVEP1, PER3, PI4K2A, ZNF281, ZNF716, HOXD10, FOXN2, LBX2, IMPDH2, ZNF780B, ARID2, LHX1, RLF, SURF1, NKAP,
MYBBP1A, ACTR8, SHMT2, OPLAH, SUPT3H, SRSF3, EIF4B, ZSCAN21, TBX22, ZNF418, ZNF37A, PNN, MRPS28, LMCD1, L3MBTL1, BNC1, OAT, FOXP4, KEAP1, ZFP1, B3GNT8, RFX5, GTF3C3, NFKBIB, EIF3H,
POLR1C, APOA1, ZNF653, MOGAT2, DSE, GPD1, ZBTB10, GGT5, CIPC, SKI, SECISBP2, TEAD1, ZNF830, PPP1R8, FOXN1, NUP155, HOMEZ, CDT1, SPEN, EDN1, DCT, SLC25A1, ARRB1, ANK1, POLD2,
EEF1D, GFPT1, DBP, EXT1, CPS1, EEF1B2, EEFSEC, PAX9, CDIPT, RELB, POU2AF1, PIK3C3, ZNF396, ZNF33B, RBBP7, ZNF384, MRTFB, LPGAT1, PRTFDC1, MESP1, NR0B2, SPATA22, SLC25A38, AGPAT2, KMT2D,
NUP107, HIF1A, GMEB2, BMPR2, SARS1, ADORA2A, ZBTB12, HSD17B3, GGCT, MPPE1, ACER2, NFE4, NEUROG1, FLI1, VPS72, KHDRBS1, MBD3L3, MLX, L3MBTL4, NOTCH1, PLCE1, FBP2, ZNF558, CPSF7, PRKACA,
RPL15, INSIG1, RPL24, HNF1B, CHSY3, SLC27A5, SPCS1, MTMR1, HAND1, KMT5C, FOXI2, GCK, PIGG, BCAT1, HOXD3, ME1, MRPL53, GATAD2A, PTGES3, DTL, KLF2, CRPPA, SRP68, RPS24, RAD9B,
RYBP, PGR, NFATC3, ST3GAL2, ZNF502, SIM2, TPI1, TBP, AGMAT, ZNF99, CHCHD3, ZFP28, REV3L, POLA2, ALDOB, MTRF1L, MYO5A, ZNF439, BAZ2B, AOPEP, FOXP2, SLC44A4, DDN, LPCAT3, CHST7,
DCN, PTF1A, HDAC1, FOXP3, TCEA1, MBD2, COMMD10, ZKSCAN5, SRR, SND1, NLK, TBXT, FOXJ3, GLI1, LPCAT4, UAP1, TFB1M, RNF2, NAB1, SLC44A1, YY2, RPL13A, MAPK14, PLBD1, PBRM1,
FOS, ALOX12, GTF2F1, NR3C1, CLOCK, AMPD3, ZNF300, BAZ2A, SMARCA4, PURA, UPB1, CAMTA1, JAZF1, ZNF284, ZNF341, ELOA, IL33, REL, RPS3A, TGIF2LX, POU1F1, MTMR6, PIAS4, PAX6, ESX1,
NDST2, ZNF813, POLR3K, ZNF221, LEP, ACSM3, NRF1, MNX1, ZNF331, ZNF324, PTGS2, POLL, ZFP92, RPSA, DEK, UGP2, ACSL5, MRPL49, MEIS2, POLR1H, EAF1, CASP8AP2, MED28, MRTFA, ACADM,
TAMM41, E2F2, ARRB2, USP16, AK8, SCML1, GATA3, RPS5, TRIM24, ALG3, PITX2, ZNF518B, VPS25, LHX4, ZSCAN2, TCF19, ELF1, HDAC10, ZNF684, GATB, TGIF2LY, ALG10B, TENT4A, EHF, ZNF124,
SPTA1, SOX6, NELFB, HSD17B7, TERF1, RFC5, CHPF2, OCA2, FADS3, ZNF432, KDM4B, CARM1, CYP4F2, PLA2G4F, STAT6, MEF2A, RARS2, ZNF460, MCM2, AZIN2, BAHD1, B4GALT1, SERTAD2, NR1I2, RP2,
SNRPB, ACSL6, IMPA2, QTRT1, DDC, FOXC1, ZNF764, SFSWAP, RUNX1, SIRT2, ESF1, EID2B, ALG1, ZNF576, CHST14, PRLR, ESRRA, ZNF559, ZNF345, ATP5PB, HIPK1, GALNT2, ITGB1BP1, KLF4, ZNF468,
PGM2L1, HESX1, MAFK, TP73, FA2H, ZNF561, CREB3L1, MRPL38, SGPP2, RPL41, ZNF75A, PIP5K1B, WTIP, TXN, SLC35A1, MOCS1, APOA5, PLA2G6, RIPPLY1, CNOT2, HTR2C, GRHL1, PIAS3, GLIS3, NMNAT1,
RPL39L, FOXS1, ZNF443, PNPLA8, SIX1, CWH43, ST6GAL1, BARHL2, ZNF358, PHF11, HINT1, NME3, EFCAB6, VIPAS39, EPC1, TAF6, SEPHS2, CLP1, PRMT6, NIF3L1, KDM5A, HELLS, PPM1A, ZNF727, ZNF512,
TCEA2, SSRP1, ZNF787, SMAD9, POLR3H, MDH1, BRF1, CEBPD, ZBTB16, ZSCAN26, ZGLP1, SOX7, AKR1D1, FDPS, HSD17B1, TAF2, FITM2, MCM8, RNPS1, ZSCAN20, EDN2, SPIN1, SCML2, NR2C2AP, ZNF257,
MSMO1, HES1, ZNF696, INO80E, FOXB1, ZNF628, ZNF789, ZBTB49, SLC25A10, ERN2, SRRT, ZNF320, KANK2, AAAS, CKM, ZNF551, DEGS1, CIITA, ZNF654, HINT2, BRF2, FECH, ATP5F1D, TP53INP1, BGN,
CTCF, ZBTB7A, AKR1C3, SDS, TARS1, KYAT1, DCTD, GAPDH, UBE2D3, NFX1, IKZF2, CDCA7L, CHRAC1, CARF, IGHMBP2, U2AF2, HOXC6, OAZ1, SSX1, PLAGL2, HMG20A, MRPL9, TSC22D4, LPIN2, FIZ1,
EID1, LMO3, NANP, CDA, RRN3, ST6GALNAC1, ERN1, ELP3, ZNF556, CHD3, CIDEC, TRIM29, LDHC, CSGALNACT2, GUCY2F, SRP19, SOX8, NAA15, MRPS16, B3GNT6, BRWD1, PLA2G2D, ZKSCAN2, ABT1, ZNF557,
ZNF77, GTF2H4, ZNF493, MXD1, HOXC13, JUND, DDX1, FHIT, THRA, UROS, UTF1, NOTCH3, PLCG2, ELL3, GPC3, ZFP42, CNOT3, HIVEP2, DNTT, POT1, RPL22L1, NKX3-1, ZNF117, MED27, ZNF182,
FRYL, PNKP, HOXB9, SMAD5, ELOVL7, NAMPT, NUP35, COMMD4, C5AR1, TCEAL3, YY1, ZBTB41, ASXL1, RXRB, SRCAP, POLR3GL, PIGF, ZPR1, GTF2A1, ALDH18A1, SNAPC5, ST3GAL5, CHST11, ZNF688, FOXD4,
ATF7IP2, ZNF329, MRPS22, ZSCAN32, STAT3, CDC7, SAMD8, ALDH7A1, NFAT5, ZNF141, TFDP3, MTERF3, PHLDA1, PDGFB, ST8SIA2, ZNF83, HES4, ZNF562, PIP4K2A, ZNF497, GPAT4, NPAT, ZNF883, NACA, NR1H4,
MRPL30, ZNF3, MRPL58, RTF1, PTRH1, PLD3, KMO, ZNF334, JMJD6, HDAC5, ATF4, MED16, B4GALT7, RUNX3, SETD3, ARF1, MRPL18, EIF3A, ASF1A, ZNF709, ECD, BCL11A, ADRA2A, MT-ATP8, ZNF143,
HMGCL, ZMIZ2, ZNF674, ZNF613, ZSCAN30, ZNF280D, TEP1, PDHB, CITED4, SETDB1, TLCD3B, NRBP1, GTF2IRD2, COMMD9, ZNF808, ZNF546, PBX2, MXD4, MED7, ZMIZ1, EIF3F, METTL17, MRPS14, CSTF3, ZIM3,
CHCHD1, AK3, LHX8, ZNF792, CDC6, IKZF4, TRIM27, COPRS, SETD7, LIG1, DBH, ZNF480, RPL36A, SUCLA2, ZNF599, RPS27L, TNIP1, AGMO, ERF, ABCB6, RPL28, APOB, LEO1, PEX2, ZNF540,
CRY2, PCBD1, AKT2, IPMK, GBX2, ETNK1, POLRMT, ALOX15B, POLR2M, DEAF1, CDX2, REST, SRP14, EIF5B, ADCY10, ZNF138, POLR1F, SELENOI, SP1, EIF5AL1, MED29, A4GALT, FOXA3, ZNF835, ASMT,
ZNF461, WNT4, CREB3, DNAJA3, AURKAIP1, SQLE, RFC1, SMURF2, ENTPD8, RPS6, ZNF76, ZNF878, HOXC9, CDK2AP1, RAD1, EIF3J, ADCY9, MYNN, RPL7A, CSGALNACT1, MESP2, SOX2, TCEAL2, LRIF1, RPL10L,
PANK3, PTMS, MLXIP, OLIG3, LSM11, HAS2, MTPAP, PHF1, MSX2, TOP1MT, ZNF276, NR6A1, NME7, PLAAT3, FOXI1, MBD3L4, NKX2-5, DNTTIP2, ZBTB33, BARHL1, CHDH, CTBP1, MED18, ZBTB44, CHST12,
SKIC8, ZNF623, CIRSR, MRPL54, ZNF366, RPS3, MGME1, SMARCD2, GFI1B, ALAD, PGM1, ZNF23, ZNF668, SEC11C, LIPT2, KLHL31, DMRT3, RNPEP, MLYCD, ZNF486, PRKAB1, MCTS1, HOXC4, BCAS3, CHTF18,
ZNF735, ZNF211, APIP, FDX2, MRPL14, ZBTB18, DHFR2, ZEB2, SCAI, ZFP3, DPAGT1, ZNF737, MTMR7, ZNF485, ZNF627, GUCY1A1, AMACR, PI4KB, NFATC4, BRD9, TCERG1, OLAH, SLC1A3, RBMS1, PRDM5,
CDO1, ZNF250, ZNF528, MRPL3, ABRA, NR5A1, HIPK3, ZNF619, YAP1, POLR1E, ZNF354B, ZNF266, RREB1, ZFP14, TTF1, TCF15, ZNF705D, AEBP1, EOMES, ATXN3, PIGZ, PLP1, CITED2, ETV5, ZNF845,
ALG9, ADCY8, CREBBP, MED14, ZNF180, MKX, ZBTB5, SGMS1, ALYREF, WRNIP1, ZNF286A, NR2F2, ZFP2, ZNF7, RPS16, MRPL48, ZNF586, NFYB, ZNF585B, ETV3L, GSS, SOX14, PAX8, DMRTC2, RIOX2,
TFCP2, ESR2, ZNF92, AGPAT5, AGPS, ILF2, TAF9, YBX2, SCD5, IKZF1, TICRR, MYBL2, SUPT7L, PBX4, GUK1, NR4A1, FPGS, CHKB, RPS25, NKX2-2, SAP30, DHCR24, RFT1, ZNF550, SEC14L2,
PQBP1, ALG13, IKZF3, ZNF17, AHR, FOXA1, MSC, QTRT2, YBX1, TNIP2, MMACHC, SRRM1, ATG5, UCK1, GABPA, TBX18, ATF5, DACH2, ZNF860, PITPNB, PSTK, PHF12, ZNF425, SIRT7, ZNF785,
POU2F3, TAFAZZIN, UPF1, TRIM28, PIK3CA, KMT5B, RDH8, CERS3, ZBTB38, FUBP1, MBOAT2, SMOX, CUX2, ZNF583, ZNF285, GPT2, FUT8, TGIF1, TCF7, ZNF614, LIF, ZBTB47, SPTLC3, ZNF213, CDC5L,
TMEM14C, TCEAL1, NOCT, RBPMS, ZNF771, DMAP1, PANK2, SLBP, PPARGC1A, HOXC12, AHRR, POLR1B, PTGDS, NUP54, DEDD, ZNF506, ST3GAL6, RBPJL, NFIL3, LIAS, HOXC10, SRSF11, HDC, ARG1, ZNF354A,
KLF12, ZNF566, ZNF254, RECQL4, FAR2, GK, DPF1, RRP8, MAZ, ETF1, ST8SIA6, COMMD7, ERG, DUX4L4, GBX1, PLA2G12A, HOXC11, PHOX2B, SLC11A2, ZNF581, KAT5, CGGBP1, HIP1, BHLHE23, CRCP,
NMNAT2, AMPD2, BPTF, ATP5MC1, E2F8, HDAC9, ARNT2, FOXD2, SRD5A2, BANP, RFX8, ID1, TYMS, SLC35B2, GSTT1, MCM10, RXRA, ZNF24, PGAP3, MYC, PRDM4, ZNF776, PMM1, TAF1B, RBM8A,
SMAD7, RING1, HDAC11, SFMBT1, RPS2, RNASEK, SLC35D2, HSD17B4, TRAPPC2, CREB1, ETV6, ALOXE3, CHST8, GPC2, PGD, ELOA3DP, GATA2, ZNF292, ASIP, MCMDC2, DEGS2, SCRT2, ZNF597, NAP1L1, DDIT3,
ZNF277, RPS9, PAPOLB, MRPL47, APOBEC1, LMO2, PKNOX1, EIF3D, RPS19, PHGDH, SMPD4, ZNF670, ZNF85, ZNF14, MRPL40, NEUROG2, ADNP, HNRNPK, ZSCAN5A, GCNT1, BMAL1, PPM1L, RPL3L, TRNP1, BUD23,
GATA1, ALG5, MTERF2, PCYT2, SLIRP, BMPR1A, ZSCAN10, PPRC1, ZCCHC12, CCND1, ACAD8, ZNF615, MAP3K7, FOXA2, ZNF560, MSX1, RPS10, RPL37, POLR2I, NUP210, SRP54, TWNK, KLF7, ATP5F1A, DMAC2L,
TRIM22, SMPD2, UBE2D1, RLIM, NPPA, SCRT1, ALG12, EIF4H, ZNF778, DOLK, NR2F1, DRG1, SLC25A13, DNAJC2, RPL19, EYA1, MOCS3, NKX2-8, SS18, GTF3C1, PFKFB1, MIDEAS, PAPSS1, PAICS, TFAM,
MTIF2, MMAA, ZNF286B, HLX, TK1, MAFF, FAM170A, B3GAT3, MRPL21, TAF13, POU2F2, KHDRBS3, HACD1, SRF, GOLPH3, CYP11B2, FOXG1, MEOX1, CEBPZ, TBX5, YARS2, GTF2H3, PIP5K1C, NSD2, TRPC1,
ZNF580, SP5, HPGDS, MED24, TLE4, NACC2, CREB3L2, FHL2, MTA1, SPTB, UBB, MAML2, CENPU, ZNF812P, MTHFD1L, ZNF133, MRPL57, MRPS18A, SDC3, XYLT2, URAD, RPA2, ZNF675, GFUS, KDM3B,
CSRNP1, DLX5, ZNF620, BIRC5, ADA2, VCP, MBD3, UBTF, CDK9, SLC26A1, SPR, POU5F2, NFE2L2, EIF2B3, AK7, PPIA, MYEF2, MEIS1, RPS23, ZNF524, ZNF287, CCNL2, CBFB, TBX10, TADA1,
MAFA, SP100, HOXD1, DGUOK, TBX15, KLF3, ZNF408, NEU4, ZNF836, PIKFYVE, AKIRIN2, SPCS3, SRP9, RMI1, POU6F2, COG2, EREG, ZNF444, BSX, GSTM3, PSPH, GTF2IRD1, MAT1A, PTTG1, COL1A1,
ATP5PF, ZNF273, TAL1, ELK3, ACAT1, HS3ST5, UIMC1, PRKAB2, ALG11, GSTZ1, ZNF780A, GSTM1, HEXIM2, ACSS2, PADI4, SUDS3, RPL27, FOXN3, PRKAA1, EXTL1, NCOA1, ZNF282, TFAP2B, ZNF827, NKRF,
DSCC1, MBOAT1, NFIA, KCTD13, HMGCS2, IGF1, TTLL5, LHX3, ATMIN, ZNF768, PATZ1, ZNF572, CDC25C, ZBTB48, ZHX2, KAT7, PHTF1, OAZ3, SLC26A2, MLLT3, TKT, GFM1, SETSIP, TBPL1, ESRRG,
POLR2G, SPHK1, CSTF1, NMNAT3, ZNF554, DMBX1, ATF6, YBX3, CYP4F12, INPP4A, NPL, UGCG, ZNF57, ST18, RFX2, POLR2L, HOXB3, ZNF552, HOXB13, TAF1L, HABP4, CNOT8, ZKSCAN4, FASLG, MRPL50,
TARDBP, AK2, SRA1, PDSS2, PRKAG3, ZNF148, FOXD4L3, ST6GALNAC3, RPS6KB2, INHBA, MYOCD, SNAPC2, RPL27A, GZF1, SOX11, PPP1R13L, ZNF30, ZNF419, COL4A2, ZBTB42, NOTO, PRKAG1, PC, NDST1, SOX3,
TP53BP1, NOTCH4, CPOX, REPIN1, NDUFA10, CERT1, TECR, CMPK2, MZF1, ZNF766, MRPS10, RBM3, SOX30, ZNF496, RECQL5, SCYL1, B3GALT1, ETV7, ATR, ZXDB, MRE11, TPH2, HOXB7, PHF19, CHEK1,
ABLIM2, AGPAT3, CIC, NOC2L, PAX5, USF1, ADNP2, CDKN2B, ZNF25, TSHZ1, TCF21, ELK4, PLA2G4D, SELENOT, TAF11, MCM7, CHST3, SETX, IRF7, ZBTB35, MTHFD1, CTNS, PRDM16, CAD, SHMT1,
HS3ST3B1, SRSF6, LPIN3, FSHB, CNOT10, RPL36AL, EP300, TEX12, ASNSD1, IRF3, ZNF429, TP53, DENND4A, GFM2, BRD4, EIF3B, ZNF223, SRSF4, POLR1A, ZNF841, PHB1, SLC35B3, HS3ST3A1, NSD1, BAAT,
ZNF714, SALL4, B3GNT7, PGAM1, B4GALT4, HOGA1, POU3F3, BRD8, AFMID, MECP2, KMT2C, ZFP57, NONO, AGXT, VAX2, FOXO1, ZNF672, CTNND2, FDX1, PDX1, THRAP3, HES3, POU5F1, GSTA2, SGPL1,
LTC4S, MTERF4, PGS1, ZNF175, ONECUT1, DPM1, MMAB, CREBL2, PLD6, TMLHE, SNRPF, HIF1AN, EIF3G, KLF16, MAF1, PIGY, SOX13, ZNF18, ALX4, CTBP2, DTYMK, ZNF44, TWIST1, RCOR1, STAT1,
MYT1, ZNF333, PCGF1, TSHZ3, HDAC6, CAVIN1, MED31, ZNF343, GCM2, SYCP1, PANK1, ZNF81, ZNF490, PTMA, SSR3, PIK3R6, DEDD2, POLR2A, RPL7, FERD3L, NAPRT, FOXR1, EEF1G, HOXC5, SLX4,
RMI2, SLC45A2, VAPB, ZNF174, ZNF519, NPPC, CPSF2, HS6ST1, IRF4, MYCBP2, EXTL2, MRPL43, UGT1A6, GUCA2B, PGM3, TAF8, VGLL2, ELF2, HEY1, EIF2B1, TUFM, EBP, FOXF2, GCFC2, HOXC8,
POLR2D, GPC1, ZNF34, TPH1, ADA, PTPRC, ZNF555, NMRK2, OMD, SLC27A2, RPN1, NUPR1, ELP5, UPP1, TBX19, ETV2, VPS36, ZNF251, MAGEA1, UBC, ASCC1, G6PC1, NSD3, ZNF491, RUNX1T1,
PEG3, ZNF75D, ZNF570, ZNF398, PARK7, BCL9L, RPS4Y1, NEDD4L, SETD1B, RUNX2, DGAT1, UBE2L3, SETD1A, PPARD, IGF2BP3, TRIM33, NCOA2, TDG, ZNF584, MRPS17, GGTLC2, PIAS1, PHTF2, BTF3, PIR,
TPTE2, TOX2, MAMLD1, CHD7, ZBTB4, GFPT2, TP63, SCMH1, PPARG, SREBF2, CCNT2, ZNF267, BCOR, FOXR2, ZNF574, HSD17B6, UGT1A8, ALAS2, PYCR3, HBS1L, ZNF155, MGLL, NDN, KDM4E, XRN2,
FGF2, RPL6, CNOT9, SP9, FOXN4, PPARGC1B, ZNF383, HNF1A, ZFP41, ARID3A, TXK, ZNF781, MLXIPL, DPM2, ATOH8, FOXI3, INPPL1, NUP88, ZNF791, MAP2K6, EIF1AX, EIF2AK3, PAOX, EIF2S2, NACC1,
MTMR3, ELL, OVOL1, ZNF708, SPI1, ZBTB45, ATF7, PITX3, MAPK1, TCF24, RARG, RPA3, GTF2F2, ZNF157, ZNF746, JDP2, ZNF420, UGT3A2, IRF2BP1, ZNF569, ZNF283, PTGES2, EPAS1, RPS4Y2, ZNF740,
ZSCAN23, BCLAF1, ING3, MRPL12, SAFB, HOXB4, CERS2, TXLNG, MGST1, SNAPC3, AGPAT1, PAX1, LTF, ONECUT3, RPLP0, GSTA1, DEPDC1, ZNF648, ZNF707, GUCY1B1, OSR1, DAO, RAD9A, FAM111A, GATA6,
RPS15A, PRKACB, RPS29, ST8SIA5, KDM2A, SAP30L, ZNF454, DMD, MTERF1, APOA2, HNRNPD, SOX12, ATP6V0A4, PAX3
